vomeronasal nerve
Homo sapiens, Harmonizome dataset TISSUES Text-mining Tissue Protein Expression Evidence Scores

A nerve that exists in the human fetus but disappears before birth, that originates in the olfactory epithelial cells of Jacobson's organ, and that passes through the submucous tissue of the nasal septum and the cribriform plate of the ethmoid bone to the olfactory bulb. (BRENDA Tissue and Enzyme Source Ontology, BTO_0001351)

Set type: tissue
Association: protein-tissue associations from automated text-mining of biomedical literature
Measurement: association by text-mining

Genes (44):
- NRP2 (neuropilin 2)
- GNRH1 (gonadotropin releasing hormone 1)
- CNTN2 (contactin 2)
- PLXNC1 (plexin C1)
- NAPEPLD (N-acyl phosphatidylethanolamine phospholipase D)
- NTN4 (netrin 4)
- EBF2 (EBF transcription factor 2)
- KIRREL2 (kirre like nephrin family adhesion molecule 2)
- CALB1 (calbindin 1)
- NTN1 (netrin 1)
- KIRREL1 (kirre like nephrin family adhesion molecule 1)
- SEMA7A (semaphorin 7A (JohnMiltonHagen blood group))
- PLXNA1 (plexin A1)
- ALDH1A2 (aldehyde dehydrogenase 1 family member A2)
- LHX2 (LIM homeobox 2)
- DCC (DCC netrin 1 receptor)
- SEMA3F (semaphorin 3F)
- CACNA1B (calcium voltage-gated channel subunit alpha1 B)
- TMTC1 (transmembrane O-mannosyltransferase targeting cadherins 1)
- NCAM1 (neural cell adhesion molecule 1)
- GAD2 (glutamate decarboxylase 2)
- ANOS1 (anosmin 1)
- BSN (bassoon presynaptic cytomatrix protein)
- NCAN (neurocan)
- LGALS3 (galectin 3)
- PTPRZ1 (protein tyrosine phosphatase receptor type Z1)
- GJD2 (gap junction protein delta 2)
- EBF1 (EBF transcription factor 1)
- TH (tyrosine hydroxylase)
- MAP1B (microtubule associated protein 1B)
- LUM (lumican)
- SEMA3A (semaphorin 3A)
- SLC17A6 (solute carrier family 17 member 6)
- SMPD1 (sphingomyelin phosphodiesterase 1)
- DAG1 (dystroglycan 1)
- NES (nestin)
- ITGB1 (integrin subunit beta 1)
- RELN (reelin)
- CXCL12 (C-X-C motif chemokine ligand 12)
- DECR1 (2,4-dienoyl-CoA reductase 1)
- NRP1 (neuropilin 1)
- GABBR1 (gamma-aminobutyric acid type B receptor subunit 1)
- HGF (hepatocyte growth factor)
- CXCR4 (C-X-C motif chemokine receptor 4)
